Organism: Xenopus tropicalis
Source: Alliance of Genome Resources disease annotations
Evidence codes: IEA electronic annotation

Associated genes (3):
- scn1a (sodium channel, voltage gated, type I alpha subunit): implicated via orthology, IEA based on SCN9A (Hsa)
- scn3a (sodium channel, voltage gated, type III alpha subunit): implicated via orthology, IEA based on SCN9A (Hsa)
- scn2a (sodium channel, voltage gated, type II alpha subunit): implicated via orthology, IEA based on SCN9A (Hsa)

Disease: autosomal recessive congenital indifference to pain
A neuropathy characterized by complete absence of pain perception with no impairment of other sensory, motor, or autonomic modalities that has material basis in homozygous or compound heterozygous loss-of-function mutation in the SCN9A gene on chromosome 2q24. Hyposmia or anosmia is also common.
Identifier: DOID:0070688
Synonyms: asymbolia for pain; CHANNELOPATHY-ASSOCIATED CONGENITAL INSENSITIVITY TO PAIN, AUTOSOMAL RECESSIVE; CIP; Congenital Analgesia, Autosomal Recessive; congenital indifference to pain, autosomal recessive
Parent terms: is a autosomal recessive disease; is a neuropathy; is a Channelopathies; is a Congenital Pain Insensitivity
